Organism: Homo sapiens
Source: miEAA, miRWalk GO mature

microRNAs (16):
- hsa-miR-25-3p
- hsa-miR-196a-5p
- hsa-miR-877-3p
- hsa-miR-9-3p
- hsa-miR-215-5p
- hsa-miR-21-5p
- hsa-miR-3200-3p
- hsa-miR-24-3p
- hsa-miR-93-3p
- hsa-miR-33a-5p
- hsa-miR-769-5p
- hsa-miR-183-5p
- hsa-miR-375-3p
- hsa-miR-192-5p
- hsa-miR-186-5p
- hsa-miR-124-3p

microRNA set: GO0035748 myelin sheath abaxonal region
